microRNA set: response to alkaloid
Species: Homo sapiens
Database: miEAA, miRPathDB GO Biological process mature

microRNAs (8):
- hsa-miR-133b
- hsa-miR-146a-5p
- hsa-miR-17-3p
- hsa-miR-221-3p
- hsa-miR-224-5p
- hsa-miR-29c-5p
- hsa-miR-369-5p
- hsa-miR-96-5p
